Organism: Homo sapiens
Source: Harmonizome dataset CCLE Cell Line Gene Expression Profiles
Set type: cell line
Association: gene-cell line associations by differential expression of gene across cell lines
Measurement: gene expression by microarray

High expression (280):
FNDC7, EPCIP, TEX26, OLFML1, HOTAIR, EN2, KCNA10, SLC46A3, RMDN2, PCDHGB6, CHMP5, CRB2, POU3F4, METTL21C, B2M, RP2, INS, ATP5PF, SLC16A11, MAP1A, RFX4, TMEM255A, GOLM2, PRDM12, SLC4A2,
C2orf80, HIP1, LOC100130548, CDO1, SCN4B, ITM2B, NR2E1, NXPH2, C7orf57, IQCF3, REEP2, AK1, STXBP3, SYNDIG1, MYH2, CPA1, LOC100506725, SORT1, WFDC10A, TNXB, CYRIB, RMDN3, GFAP, ELSPBP1, KCNQ1DN,
CPT1C, NACC2, CA7, DEFB125, BANF2, SERINC1, EN1, SH3BGR, TRPC3, KSR1, C14orf180, GPM6A, LCN1, LOC643733, TMPRSS3, CCDC185, MED4, TEKT3, CLN5, POM121L2, CADM3, MYH6, MRGPRX2, KLF17, TM6SF2,
MS4A6E, MYL6, KNCN, PCDHB17P, NEUROD4, TRBV24-1, NMUR1, MIR9-2HG, SLC30A5, DIRAS2, ARL8A, LRTM2, PRM1, SLC25A18, AQP4, KIF25-AS1, KLHDC10, BPIFB2, SPEG, DMRTA2, MYH8, RNF20, ADAMTSL3, ACOT11, KBTBD7,
MCHR2, CHRNA2, PHLDB1, SRP9, PSPH, DCHS2, ATP6V0E2, FBN2, SSC5D, CELSR2, GBP1P1, LOC645321, SLC47A2, MTSS2, ELMOD1, SLC41A1, AMPH, CCL19, C1orf54, SEPTIN4, CHST14, EMC7, OR4D1, CCDC160, SYNJ1,
COL21A1, KBTBD6, LRRN1, ZNF541, DIAPH3, TNR, KIR2DS4, ANKUB1, TSPO2, CCPG1, TMEM108, CNPY1, POU6F2, POMP, LCAT, CFAP126, TEX47, LOC221122, CDH23, PHAX, GRIA1, MPP2, GPR75, ANKRD45, DNAI1,
RGS5, PPIC, RBM48, TCEAL9, CHD5, TCTN2, MAP1LC3C, MAEL, B3GLCT, GPC4, AASS, TMEM270, POGLUT3, PJA2, RNF112, LATS2, POU3F2, CMKLR2, C5orf15, TYW1, IREB2, KPNA2, SAMD14, ARNT2, SPARCL1,
FABP7, INTS4P1, KRT25, TMEM52B, GSG1, ABCA8, HLA-F-AS1, ZDHHC15, YWHAG, KCNMB1, FEZ1, SSX2IP, SPACA3, TUBB2B, LILRB5, PNMA8B, CXCL11, PRRG3, GASK1B, ONECUT3, CHN1, GLRB, SLC16A9, BTN2A1, ZNF154,
PIPOX, WLS, SMAD6, CRYAB, LINC00545, KIAA0825, LOC100507477, MTTP, RHBDD2, CNTFR, GDF3, CA3, CSHL1, FBXL19-AS1, RTL9, SUCLA2, KLHL10, CDK18, ZNF713, C2, C6orf89, LOC100128653, LOC148709, AURKC, FAT3,
CCDC126, SLFNL1, ANO8, ELN, FER1L5, PGRMC1, GRID1, GLYAT, TTC23L, DNALI1, PCSK1N, PPY, FAM107A, CACFD1, HSPB9, ITGA7, A2M, PCDHB7, PRDM6, CHRND, LY6H, RBM24, CORO2B, TMEM95, TMEM170B,
DCLK2, IGLV4-3, GPR19, TSPEAR-AS2, CRY1, PPP1CB, C1QL1, MAP2K5, GIP, LAPTM4A, IGHV1-2, SLC5A11, FUBP3, TRIM37, AKAP11, PRICKLE2, SLC35B4, PLCXD2, MEST, CMA1, HPD, H2AZ2, WFDC13, SLC71A1, SNCAIP,
PSG11, JAM2, KIFAP3, WDR47, VTN

Low expression (555):
DLGAP5 CHIC2 EIF3E RPL3 RPS19 SNHG12 MIX23 EIF3H ZFAND1 ZC3HAV1L IMPDH2 MRPL3 GPN2 RPL35A TRABD TMEM39B MKNK2 RPL22 UPF2 SNORD104 MRPS22 PABPC3 UBE3D SNU13 PPM1A
UMOD C1orf159 EMSY METTL26 EIF3L POLR2H TIMM9 UBE2J2 NPM1 ITPK1-AS1 EIF2A KLHDC4 SPINK13 NT5DC3 SNHG8 RPL30 SNORA61 NRBF2 COMMD3 RNF7 GTF2E2 R3HCC1L C10orf55 MLLT10 HIF1AN
TRMT10C ATG14 RESF1 PDSS1 LYPLA2 LOC286177 ZFAS1 RPS24 UPP2 RPL4 RRS1 ZBTB40 MECR KDM1A LOC100505918 PRPS1L1 H4C5 SWSAP1 SLC25A33 EML4 NUP50 SNHG4 EYA3 PUS1 MRPS16
RPS3 RNF149 RPL13A DHX36 MYNN RPL14 LRRC63 ZPR1 BCS1L DVL1 C1orf174 FBXW5 PIK3CA SNHG7 COA8 C8orf76 TWNK RIDA MRPL41 PEX5 SPTLC2 KCNMB2 SCO2 USP3 UBA5
CEACAM8 KIAA1549L EHMT1 MRPL15 RPL22L1 GPR82 MED12 SSNA1 DCAF13 C18ORF21 NOP53 POLB KHNYN MAP6D1 METTL3 ESM1 NOAZFP MRPL52 ANAPC5 RASA2 ZNF674 RRP7A SMARCD2 NPM3 MACO1
SNORA71B MTFR1 UBIAD1 BAG4 DPH7 IPO4 HAND2-AS1 CRYGS KICS2 SAMD12 LOC100506530 ZBED4 C11ORF48 SLC12A1 LOC100506548 MRPL35 C14orf93 DDX21 TRMT5 IYD RP1 TNFSF11 SELENOO MCM3AP-AS1 KLHL17
PCDH20 CCNL1 EIF2B5 CXXC1 C14orf119 NOP2 NARS2 TSEN2 CDV3 RPL31 EPB41L4A-AS1 WDR20 ECSIT SNHG29 ZBTB25 SMYD5 CD55 CNBP NDUFAF6 ADO MRPS9 MPHOSPH6 GPATCH2L CHCHD7 EFCAB11
MDGA2 GLRA3 EIF3I TOB2 GEMIN7 CEP76 PRKCG RTRAF ARL5B TTLL12 EXOSC5 TNFRSF13B POLR3E NET1 GNL3 GNPNAT1 HNRNPA3P1 SPOCK3 RANBP1 HSPBP1 LTO1 SNHG6 DUS1L SLC38A1 EIF4EBP1
LHB RABEPK SNRPD3 PAFAH2 ZNF146 PCK2 LZIC ACOT6 NCBP2 ALKBH1 MRTO4 CCDC39 ELP2 ANGEL1 TFEC ZNF143 TAF1D CDRT15L2 MTERF3 CDK15 CCNB1IP1 CFAP68 CWF19L1 PPFIA3 CDC37
DANCR INTS8 EXOSC1 NFXL1 MTPAP TMEM185B PARL GTF3C2 ZMYM6 MFN1 ZMYND19 FDFT1 TRHDE RPL11 MRPS28 SPAG11B NCOA3 SNORA64 TIAL1 NAA30 ABRAXAS2 DDX17 ALOX12B GCG GLRX3
DYM NPRL2 PPAN YDJC CCS EIF4A2 H2BC9 ZNF638 METTL22 LOC100630918 PDCD11 EPHA6 RPL37A NELFB RPS27A SMIM12 SNORA68 ESCO1 TRIB3 UTP23 SCN11A WDR89 HAUS4 PANK4 TMEM260
PRKRA WDR59 C8orf44 EPYC MIF RBM45 NUDCD1 NUDT4 C8orf82 RPL10L THAP1 REX1BD CCNF KRT6A ZNRD2 PIP4P1 PPP2R2D ADSL MIIP HMBS CSF2RA CDK5RAP1 RNMT EREG KIN
PDCD10 MCTS1 USP34 LINC00485 RPS11 NHP2 EXOSC10 TMEM141 H2BC17 LACTB2 GLRX5 ABCC5 MRGPRX3 RNF32-DT CEP128 ALG3 NIF3L1 SIGLECL1 PEAR1 DORIP1 NSD3 THEMIS ZNF852 MAGEC3 GNAT3
CHCHD1 LYSET CHSY3 TDP1 NUDC SFI1 SLC25A21 LRCH3 FXR1 H2AC4 CCDC102B ENO1-AS1 NRDE2 LOC339975 DLST AKR1A1 WNT16 MRPL43 AHSA1 NIT2 EXOSC7 MED30 BTRC CDC50B ERO1A
ARMC1 MORC2-AS1 AQP7 DNAJC19 EIF3D KCNAB1 RPL36 MEOX2 IL12A CAMKK2 KRTAP4-3 CHURC1 PTH THOC5 ASB13 TSPYL6 TSLIG1 CCDC124 DEFB124 FAM162A BIN3 CHD1L RIOX2 PAXX MRPL28
NAA50 ACTR10 HK2 GZMB AARS1 TIMMDC1 SLC25A36 CLNS1A RPUSD4 KLF16 PRMT1 CCDC150 METTL5 UNC45B LYAR EIF5 GALE TRAP1 KRT20 RNF126 RUBCNL UBA52 DDX50 SS18L2 NOLC1
MCF2L2 LOC100505718 TMEM143 TMEM131L RPL28 AHR HTN3 TSFM PSMD8 SLC67A2 CATSPERD SLIRP TERF1 COX7A2L NRL ZNF2 DCUN1D1 METTL15 POLR1C FGB CMSS1 FBXO46 SIVA1 TRMT1 CNGB3
TMEM168 MIR17HG RCC2 PHPT1 RNF31 UBALD1 HS3ST5 HSPBAP1 RASGRF1 SSR3 MRPL42 MNAT1 PTRH1 UTP14A GNB1L LYPLA1 VIP MAT2A NOXA1 IMPDH1 RPS19BP1 NADK SREBF2 UCKL1 KCNA7
RPL13 KXD1 CYP7A1 DHRS4-AS1 JMJD1C URI1 ZNF787 COQ6 OSTM1-AS1 MRPL47 TMEM132C DEFB132 YARS1 EIF3A FAM204A MYO1E PSMA3 FBXL2 ZNF148 PGBD3 NTAQ1 VPREB1 SZRD1 PPP6R2 TBC1D31
TTC41P MRPL40 FBXO27 ZNF572 WDR74 CCNG2 CEP63 TBC1D4 SYMPK ATP5MJ ISCA2 ASTE1 THOC6 OFD1 RBM46 RNF217-AS1 INTS10 SDF2L1 ESYT3 GPR63 TUBGCP6 MRE11 TFAM GFER SNHG1
DUSP5 CLK1 ZNF202 SNHG15 CYP3A7 NACA RPS6KA3 DDX54 RAD9A DYNC1H1 ARMC6 PPP2R2A CLEC5A BBC3 FKSG29 IFNLR1 ASB17 TBC1D25 NEFM AMMECR1 RSRC1 KRTAP4-7 SLC25A26 POLR3A SLC45A3
BMS1 CHL1 OCEL1 SPATA2 MPHOSPH10 TAS2R7 ADCK5 ZNF593 RUNDC3B PDCD2L ENO1 LOC151174 LINC00161 UFD1 MAP2K2 CAPN6 SEH1L SYPL2 EWSR1 ARHGEF19 SYT16 PYHIN1 PUS7L HOTTIP DDIT4L
UMPS PI16 PSMA6 COX15 PABPC4

Gene list: SNU626
cell line derived from central_nervous_system (Cancer Cell Line Encyclopedia)
